hyper IgE recurrent infection syndrome 2
Rattus norvegicus, Alliance of Genome Resources disease annotations

A hyper IgE syndrome that has material basis in homozygous or compound heterozygous mutation in the DOCK8 gene on chromosome 9p24.

Identifier: DOID:0080594
Synonyms: autosomal recessive hyper-IgE recurrent infection syndrome 2; autosomal recessive hyper-IgE syndrome 2 with recurrent infections; COMBINED IMMUNODEFICIENCY DUE TO DOCK8 DEFICIENCY; DOCK8 DEFICIENCY; DOCK8-RELATED CONDITION; HIES2
Parent terms: is a autosomal recessive disease; is a hyper IgE syndrome
Evidence codes: IEA electronic annotation

Associated genes (1):
- Dock8 (dedicator of cytokinesis 8): implicated via orthology, IEA based on DOCK8 (Hsa)
